Disease: spondylolysis
Species: Xenopus laevis
Database: Alliance of Genome Resources disease annotations
Description: A bone structure disease that involves a defect located in lumbar vertebral column.
Identifier: DOID:2300
Synonyms: Spondylolyses
Parent terms: is a bone structure disease; is a spondylosis
Evidence codes: IEA electronic annotation

Associated genes (4):
- slc26a2.2.S (solute carrier family 26 (sulfate transporter), member 2, gene 2 S homeolog): implicated via orthology, IEA based on SLC26A2 (Hsa)
- slc26a2.2.L (solute carrier family 26 (sulfate transporter), member 2, gene 2 L homeolog): implicated via orthology, IEA based on SLC26A2 (Hsa)
- slc26a2.L (solute carrier family 26 member 2 L homeolog): implicated via orthology, IEA based on SLC26A2 (Hsa)
- slc26a2.S (solute carrier family 26 member 2 S homeolog): implicated via orthology, IEA based on SLC26A2 (Hsa)
